Organism: Escherichia coli K-12
Source: Gene Ontology annotations
Aspect: molecular function
Evidence codes: IBA biological aspect of ancestor; IDA direct assay; IEA electronic annotation; IMP mutant phenotype

Genes annotated directly (1):
- adeD: enables, IDA PMID:11440125; IMP PMID:11440125; IEA; IBA

GO term: adenine deaminase activity
Catalysis of the reaction: adenine + H+ + H2O = hypoxanthine + NH4+.
Identifier: GO:0000034
Parent terms: is a hydrolase activity, acting on carbon-nitrogen (but not peptide) bonds, in cyclic amidines; is a deaminase activity
